Gene list: HP_2_3_TOE_CUTANEOUS_SYNDACTYLY
Species: Homo sapiens
Database: MSigDB 2026.2.Hs, Human Phenotype Ontology
Description: 2-3 toe cutaneous syndactyly
Exact source: HP:0005709

Members (33):
- CAMTA1 (calmodulin binding transcription activator 1)
- HYAL2 (hyaluronidase 2)
- MAU2 (MAU2 sister chromatid cohesion factor)
- FAAP100 (FA core complex associated protein 100)
- SCARF2 (scavenger receptor class F member 2)
- NECTIN4 (nectin cell adhesion molecule 4)
- SLC13A1 (solute carrier family 13 member 1)
- DHCR7 (7-dehydrocholesterol reductase)
- BCOR (BCL6 corepressor)
- IQCE (IQ motif containing E)
- SMOC1 (SPARC related modular calcium binding 1)
- CILK1 (ciliogenesis associated kinase 1)
- GABRA3 (gamma-aminobutyric acid type A receptor subunit alpha3)
- TRRAP (transformation/transcription domain associated protein)
- TBC1D32 (TBC1 domain family member 32)
- CRNKL1 (crooked neck pre-mRNA splicing factor 1)
- GTF3C3 (general transcription factor IIIC subunit 3)
- SC5D (sterol-C5-desaturase)
- MECP2 (methyl-CpG binding protein 2)
- PRKD1 (protein kinase D1)
- HOXD13 (homeobox D13)
- ZRSR2 (zinc finger CCCH-type, RNA binding motif and serine/arginine rich 2)
- FGF16 (fibroblast growth factor 16)
- FEM1B (fem-1 homolog B)
- RPL10 (ribosomal protein L10)
- DEAF1 (DEAF1 transcription factor)
- EBF3 (EBF transcription factor 3)
- TP63 (tumor protein p63)
- MCTP2 (multiple C2 and transmembrane domain containing 2)
- ATP9A (ATPase phospholipid transporting 9A)
- CACNA1C (calcium voltage-gated channel subunit alpha1 C)
- RNU5B-1 (RNA, U5B small nuclear 1)
- TM2D3 (TM2 domain containing 3)
